GO term: ammonium homeostasis
Species: Bos taurus
Database: Gene Ontology annotations
Description: Any biological process involved in the maintenance of an internal steady state of ammonium.
Identifier: GO:0097272
Synonyms: ammonia homeostasis
Parent terms: is a inorganic ion homeostasis
Child terms with annotated genes: intracellular ammonium homeostasis (1)
Aspect: biological process
Evidence codes: IBA biological aspect of ancestor; IEA electronic annotation

Genes annotated directly (4):
- RHCG (Rh family C glycoprotein): involved in, IBA
- RHAG (Rh associated glycoprotein): involved in, IBA
- OTC (ornithine transcarbamylase): involved in, IEA
- RHBG (Rh family B glycoprotein): involved in, IBA

Further genes annotated to more specific terms (1):
- GLUL (glutamate-ammonia ligase)
